GOBP_MUSCULAR_SEPTUM_MORPHOGENESIS
Mus musculus, MSigDB 2026.2.Mm, GO biological process

muscular septum morphogenesis

Exact source: GO:0003150

Members (5):
Tgfbr3, Fzd1, Vangl2, Hey2, Fzd2
